DGIdb Drug Targets 2026
Organism: Homo sapiens
Source: Harmonizome
Sets of proteins targeted by drugs by data aggregation

GDC-0879: BRAF, MAP2K1, NRAS, PTEN
BINODENOSON: ADORA2A, ADORA2B, ADORA1, ADORA3
FASIDOTRIL: MME, ACE
APRINDINE HYDROCHLORIDE: AR
MILK THISTLE SEED EXTRACT: ALOX5
INTERFERON ALFA-N3: IFNAR2, IFNAR1, IFNA2
GSK2881078: AR
PYRITHIONE SODIUM: NFE2L2, AR
ORM-12741: ADRA2C
HESPERIDIN: APBA1, HPSE, CACNA1B, CTDSP1, BAZ2B
  A disaccharide derivative that consists of hesperetin substituted by a 6-O-(alpha-L-rhamnopyranosyl)-beta-D-glucopyranosyl moiety at position 7 via a glycosidic linkage. (Chemical Entities of Biological Interest Ontology, CHEBI_28775)
SQUALAMINE: PDGFA, FGF2, VEGFA
UDP-GLUCURONIC ACID: P2RY14
DVDAVP: AVPR1B, AVPR2, AVPR1A
TIOXOLONE: ALPI, ALPG, VDR, NFE2L2, AR
UBENIMEX: LTA4H, GNRH1, ANPEP, FCGR3A, PRL, MYC
C1 ESTERASE INHIBITOR: SERPING1, C1S
METHIONINE: PSPH, ALDH1L1, GNMT, CBS, CPS1
  A sulfur-containing amino acid that is butyric acid bearing an amino substituent at position 2 and a methylthio substituent at position 4. (Chemical Entities of Biological Interest Ontology, CHEBI_16811)
SAMIDORPHAN: OPRD1, OPRM1, OPRK1
RINETERKIB: BRAF, NRAS, MAPK1
BATIRAXCEPT: GAS6, AXL
P4PAL-10: F2RL3
RO5028442: OXTR, AVPR2, AVPR1A
ST-1535: ADORA2A, ADORA2B, ADORA1, ADORA3
PROCYMIDONE: AR
  An azabicycloalkane that is 1,5-dimethyl-3-azabicyclo[3.1.0]hexane-2,4-dione in which the amino hydrogen is replaced by a 3,5-dichlorophenyl group. A fungicide widely used in horticulture as a seed dressing, pre-harvest spray or post-harvest dip for the control of various diseases. (Chemical Entities of Biological Interest Ontology, CHEBI_8450)
EFAROXAN: DRD1, GMNN, AR
GALLOPAMIL: ATP2A2, MME, ACE
NANDROLONE PHENPROPIONATE: AR
  A 3-phenylpropionate ester that has formula C27H34O3. (Chemical Entities of Biological Interest Ontology, CHEBI_7468)
PONEZUMAB: APP
GONIOTHALAMIN: XPO1, AXL
FENOLDOPAM BROMIDE: BLM, RECQL, POLI, KCNH2, EHMT2
